# Fanconi renotubular syndrome 5

Organism: Danio rerio
Source: Alliance of Genome Resources disease annotations
Evidence codes: IEA electronic annotation

A Fanconi syndrome that is characterized by proximal renotubular dysfunction from birth, followed by progressive kidney disease and pulmonary fibrosis and that has material basis in homozygous mutation in the NDUFAF6 gene on chromosome 8q22.

Associated genes (1):
- ndufaf6 (NADH:ubiquinone oxidoreductase complex assembly factor 6): implicated via orthology, IEA based on NDUFAF6 (Hsa)

Identifier: DOID:0080761
Synonyms: Acadian-variant Fanconi syndrome; FRTS5
Parent terms: is a autosomal recessive disease; is a Fanconi syndrome
